undecaprenyldiphospho-muramoylpentapeptide beta-N-acetylglucosaminyltransferase activity
Arabidopsis thaliana, Gene Ontology annotations

Catalysis of the reaction: Mur2Ac(oyl-L-Ala-gamma-D-Glu-L-Lys-D-Ala-D-Ala)-di-trans,octa-cis-undecaprenyl diphosphate + UDP-N-acetyl-alpha-D-glucosamine = beta-D-GlcNAc-(1->4)-Mur2Ac(oyl-L-Ala-gamm-D-Glu-L-Lys-D-Ala-D-Ala)-di-trans,octa-cis-undecaprenyl diphosphate + H+ + UDP.

Identifier: GO:0050511
Synonyms: undecaprenyldiphospho-muramoylpentapeptide b-N-acetylglucosaminyltransferase activity
Parent terms: is a acetylglucosaminyltransferase activity
Aspect: molecular function
Evidence codes: IEA electronic annotation

Genes annotated directly (1):
- AT1G73740 (UDP-Glycosyltransferase superfamily protein): enables, IEA
